PMC3091670 F3
Homo sapiens, Enrichr library PFOCR Pathways 2023

Study: PMC3091670
Set type: genes read from a pathway figure of a published paper
Resource: https://pfocr.wikipathways.org/

Genes (12):
CD59, C2, C4A, C3, C7, C6, MASP2, MASP1, CR2, CR1, C4B, CD59B
